Organism: Homo sapiens
Source: ChEA3 tissue library, muscle
Content: genes co-expressed with the factor in samples of this tissue

Co-expressed genes (300):
VWA5A, COL6A6, NRK, ERBB3, IGSF1, OGN, AC240274.1, PLAGL1, CAPN6, PRND, CHODL, PLP1, HIF3A, ARHGAP36, KRT39, ITM2A, NNAT, PEG10, ARMCX4, MYL5, MYO16, TMEM26, C1QTNF3, TCEAL7, CLCN5,
SLC15A2, MYH8, CNTNAP4, PRR32, DCAF12L2, NBPF1, IL17B, MYH3, ENPP6, OTOF, ASPN, PAFAH2, FNDC1, PEG3, SEPTIN4, SQSTM1P1, MATN2, SRGAP2, STAC, VSTM4, IL17RD, KRT40, TACR3, MAGEL2, NDN,
PROM1, SHANK1, KLHL13, C1QTNF2, MEOX2, INS-IGF2, FAM171A2, CCN3, SOSTDC1, DCAF12L1, CSRNP3, IL20RA, ANKRD50, TRERF1, CA10, TENM1, ZNF521, EFS, KCNE5, ATP9A, KIF24, SCN7A, EDA, ESYT3, TPPP3,
TCF12, LRTM1, SEMA6A, EMILIN3, AGTR2, KCNMB2, CACNA1H, DCHS2, PALM2AKAP2, TCF4, ZNF334, DBX1, TTC28, COL21A1, WDR44, ARK2C, GFRA1, FAT4, SHISAL1, NHSL1, RIMKLB, GPX7, HBG1, SHISA6, SAGE2P,
FGFRL1, SGCE, RGL1, C1orf105, OLFML2A, NBPF20, KERA, TSPAN12, INKA2, LRCH1, FGF4, ZKSCAN1, TNMD, BOC, GAS7, CALCR, TP53BP1, LSM3P3, HBG2, TCF7L2, SRGAP3, EPB41L2, IGDCC4, PLCE1, MTCL2,
PIEZO2, MARCKS, GPR37, PJA1, DENND2A, ADAMTS14, SPIDR, CCDC8, JCAD, GCG, MAPK8IP1, GALNT17, DDAH2, PAX7, DTX4, ARHGEF40, TRPC6, NBPF11, TSPYL5, NID1, RP11-196G11.1, NRXN1, RASSF2, GLCE, ZSCAN18,
CXCL13, TRIQK, RNF217, MPO, HBE1, COL24A1, PRDM11, APPBP2, PLD4, DRD5P1, ZNF516, ITGA9, CYS1, SASH1, GIT2, RUNX1T1, OLFML1, ATP1B4, CTNND1, DOCK1, IFT122, TCAF1, OGG1, COLEC12, MAGED2,
SPP1, MRAP2, UBTD2, TMEM168, C5, FHDC1, ZNF704, KCTD12, TSHZ2, CSPG4, PCGF3, SNX1, FTH1P22, PCDH18, RAB42, SPRED1, PROKR1, MBOAT2, TIA1, LAMA4, TSPAN11, LRIG3, OIT3, NAB1, FZD10,
DCHS1, DCX, DIPK1C, TBC1D5, ZNF454, RTL1, PDS5B, ZNF559, PRMT2, SLC36A1, PREPL, SOX10, ZNF436, NCOA1, GRB2, KIT, ARMCX1, HYDIN2, ADAM22, DMTF1, PJA2, MC5R, TMTC2, MSL1, COL27A1,
NFIB, BBS9, KATNBL1, NTNG1, RFTN2, SDK2, EBF2, PRG3, COL14A1, LDB2, GYPA, SLC16A2, NBPF14, CELF2, ADCYAP1R1, ZNF320, SMAD5, LRIG1, BRD3, MADCAM1, ZNF781, ZNF300P1, PHEX, HGSNAT, CD34,
EFCAB14, PKHD1, ZKSCAN7, CASQ2, FLRT2, PCDHGC3, FMNL3, GATM, KIAA1614, PLPPR1, ARHGEF17, CCNG2, EBF3, ALAS2, PLEKHG2, PRTN3, POLI, GLI3, NOTCH1, ARMCX3, VPREB1, PNMA8B, ZNF329, NBPF12, RALGPS2,
AKAP11, GNB3, NSD1, CDKN1C, CALCRL, PUM2, AVPR1B, NPAS3, DPYSL5, KANK2, ZNF528, ARAP1, ARHGAP20, CREB1, EML6, AFAP1L2, AGAP1, CASD1, ZC3H13, NBPF26, EPB41L3, ADD3, RBFOX2, AUTS2, SLF2

Transcription factor: ZNF135 (zinc finger protein 135)
